Organism: Homo sapiens
Source: MSigDB 2026.2.Hs, GO biological process

Members (53):
- GSK3B (glycogen synthase kinase 3 beta)
- RHEB (Ras homolog, mTORC1 binding)
- PROX2 (prospero homeobox 2)
- RFX6 (regulatory factor X6)
- DLL1 (delta like canonical Notch ligand 1)
- WLS (Wnt ligand secretion mediator)
- MEIS2 (Meis homeobox 2)
- ZNF808 (zinc finger protein 808)
- FOXF1 (forkhead box F1)
- HNF1A (HNF1 homeobox A)
- MNX1 (motor neuron and pancreas homeobox 1)
- TCF7L2 (transcription factor 7 like 2)
- CCDC40 (coiled-coil domain 40 molecular ruler complex subunit)
- NEUROD1 (neuronal differentiation 1)
- SRP54 (signal recognition particle 54)
- AKT1 (AKT serine/threonine kinase 1)
- SELENOT (selenoprotein T)
- FOXA2 (forkhead box A2)
- INSM1 (INSM transcriptional repressor 1)
- ARX (aristaless related homeobox)
- WFS1 (wolframin ER transmembrane glycoprotein)
- BMP6 (bone morphogenetic protein 6)
- PDX1 (pancreatic and duodenal homeobox 1)
- PDPK1 (3-phosphoinositide dependent protein kinase 1)
- ISL1 (ISL LIM homeobox 1)
- BMAL1 (basic helix-loop-helix ARNT like 1)
- DNAAF1 (dynein axonemal assembly factor 1)
- MET (MET proto-oncogene, receptor tyrosine kinase)
- BMP5 (bone morphogenetic protein 5)
- CDH2 (cadherin 2)
- PAX6 (paired box 6)
- CCDC39 (coiled-coil domain 39 molecular ruler complex subunit)
- EIF2AK3 (eukaryotic translation initiation factor 2 alpha kinase 3)
- HNF1B (HNF1 homeobox B)
- CDK6 (cyclin dependent kinase 6)
- ILDR2 (immunoglobulin like domain containing receptor 2)
- BMP4 (bone morphogenetic protein 4)
- NR5A2 (nuclear receptor subfamily 5 group A member 2)
- PTF1A (pancreas associated transcription factor 1a)
- CLOCK (clock circadian regulator)
- NPHP3 (nephrocystin 3)
- IL6 (interleukin 6)
- PROX1 (prospero homeobox 1)
- MIR541 (microRNA 541)
- BAD (BCL2 associated agonist of cell death)
- RFX3 (regulatory factor X3)
- PAX4 (paired box 4)
- GSK3A (glycogen synthase kinase 3 alpha)
- DSG2 (desmoglein 2)
- BAK1 (BCL2 antagonist/killer 1)
- ZIC3 (Zic family zinc finger 3)
- NKX6-1 (NK6 homeobox 1)
- IL6R (interleukin 6 receptor)

Set: GOBP_PANCREAS_DEVELOPMENT
pancreas development
Exact source: GO:0031016
